lamina intrinsic neuron Lai
Drosophila melanogaster, FlyBase phenotype annotations (phenotypic class, or the anatomical structure affected)

Intrinsic amacrine neuron of the lamina with arborizations spanning the proximal and distal lamina, whose cell body lies proximal to the lamina (Fischbach and Dittrich, 1989; Meinertzhagen and Sorra, 2001). It has extensive arborizations and forms a substantial number of presynaptic terminals with columnar neuron T1 and epithelial glia (Rivera-Alba et al., 2011). It receives strong input from each of photoreceptors R1-R6, and from lamina wide-field cells (Rivera-Alba et al., 2011). It is a glutamatergic neuron (Davis et al., 2020). There are approximately 210 of these cells on each side (Nern et al., 2025).

Identifier: FBbt:00003746
Synonyms: Lai
Parent terms: is a adult optic lobe neuron; is a lamina tangential neuron; is a optic lobe amacrine neuron; is a Notch OFF hemilineage secondary neuron; is a adult glutamatergic neuron

Genes whose perturbation gives this phenotype (1):
- hh (hedgehog): hh<bar3> PMID:16176948
